# autosomal recessive limb-girdle muscular dystrophy type 2R(DOID:0110286)

Organism: Caenorhabditis elegans
Source: WormEnrichr library Human Diseases from WormBase 2018
Set type: genes linked to a human disease

Genes (10):
ifd-2, ifc-1, ifd-1, ifb-1, mua-6, ifa-4, ifa-1, ifb-2, ifc-2, ifa-3
